Organism: Rattus norvegicus
Source: Rat Genome Database disease ontology annotations
Evidence codes: ISO sequence orthology

Genes annotated directly (1):
- Trim36 (tripartite motif-containing 36): ISO from OMIM; ISO from ClinVar PMID:25741868

Disease: Anencephaly 1
Characterized by the absence of cranial vault and brain tissues in the fetus. Caused by homozygous mutation in the TRIM36 gene on chromosome 5q22. (OMIM)
Identifier: DOID:9009020
Synonyms: ANPH1; TRIM36-RELATED CONDITION
Parent terms: is a anencephaly
